# Lymphoma_Germinal07_44genes

Organism: Homo sapiens
Source: GeneSigDB
Tissue: Lymphoma
Study organism: Human
Platform: Custom cDNA Array
Source paper: PMID 19455257, TableS91

Table S9. The cell cycle genes  which were chosen to distinguish the ABC and the GCB group. The cell cycle genes annotated by their ensembl gene-ID and their gene name. Additionally the cell cycle states are annotated. The latter
parameter shows a strong signal in the early and late cell cycle states compared with all available cell cycle states in the data set.

Genes (44):
AHI1, ANK3, ARGLU1, BRWD1, BTNL9, CCDC14, CCNG2, CDK7, CDKN1A, CDKN2C, CDKN3, CIITA, CXCL1, CYP1B1, DMTF1, DNAJB9, EBF1, ELOA, ETV5, FAM107B, GAS1, H1-2, HIF1A, HS2ST1, HSPA8,
IER5, IL6, IRF2, KLF13, MAF, MANF, MAP2K6, MMP11, MZF1, NEK2, PLK2, RFC4, SGK1, STAT5B, STK17A, STK17B, TSC22D1, TTC17, UBR7
